# PMC5001239-12864 2016 2906 MOESM1 ESM.xls-s3c Hyper Down Genes ID-ALDH1A3

Organism: Homo sapiens
Source: Enrichr library Rummagene signatures
Set type: gene sets mined from supplementary tables of open-access papers
Resource: https://rummagene.com/

Labelled down (32):
- FMOD (fibromodulin)
- BCAT1 (branched chain amino acid transaminase 1)
- SLC16A5 (solute carrier family 16 member 5)
- CCDC28B (coiled-coil domain containing 28B)
- GRIK5 (glutamate ionotropic receptor kainate type subunit 5)
- NTN1 (netrin 1)
- PSD3 (pleckstrin and Sec7 domain containing 3)
- HS6ST3 (heparan sulfate 6-O-sulfotransferase 3)
- MELTF (melanotransferrin)
- DNAH17 (dynein axonemal heavy chain 17)
- SDCBP2 (syndecan binding protein 2)
- DMKN (dermokine)
- MRGPRF (MAS related GPR family member F)
- SMOC2 (SPARC related modular calcium binding 2)
- ODAD3 (outer dynein arm docking complex subunit 3)
- CLSTN2 (calsyntenin 2)
- SPTBN2 (spectrin beta, non-erythrocytic 2)
- SOX5 (SRY-box transcription factor 5)
- PROM2 (prominin 2)
- TUBB3 (tubulin beta 3 class III)
- PLXNA4 (plexin A4)
- SDR42E1 (short chain dehydrogenase/reductase family 42E, member 1)
- HOXB9 (homeobox B9)
- ATRNL1 (attractin like 1)
- TRNP1 (TMF1 regulated nuclear protein 1)
- PRDM16 (PR/SET domain 16)
- PAX6 (paired box 6)
- NXN (nucleoredoxin)
- ROR2 (ROR family WNT receptor 2)
- FBLN1 (fibulin 1)
- LRRN4 (leucine rich repeat neuronal 4)
- TENM4 (teneurin transmembrane protein 4)

Study: PMC5001239
